GO term: L-histidine transmembrane export from vacuole
Species: Candida dubliniensis CD36
Database: Gene Ontology annotations
Description: The directed movement of L-histidine out of the vacuole, across the vacuolar membrane.
Identifier: GO:0089708
Parent terms: is a amino acid transmembrane export from vacuole; is a L-histidine transmembrane transport; is a L-histidine transport; is a basic amino acid transmembrane transport
Aspect: biological process
Evidence codes: IEA electronic annotation

Genes annotated directly (1):
- AVT4 (Avt4p): acts upstream of or within, IEA
